propionate catabolic process
Saccharomyces cerevisiae S288C, Gene Ontology annotations

The chemical reactions and pathways resulting in the breakdown of propionate, the anion derived from propionic acid.

Identifier: GO:0019543
Synonyms: propionate breakdown; propionate catabolism; propionate degradation
Parent terms: is a propionate metabolic process; is a short-chain fatty acid catabolic process
Aspect: biological process
Evidence codes: IBA biological aspect of ancestor; IDA direct assay; IEA electronic annotation; IGI genetic interaction

Genes annotated directly (3):
- ICL2 (methylisocitrate lyase ICL2): involved in, IDA PMID:11092862; IBA
- CIT3 (citrate (Si)-synthase CIT3): involved in, IGI with CIT2 PMID:17570335
- PDH1 (putative 2-methylcitrate dehydratase): involved in, IEA
